# calcium:sodium antiporter activity involved in regulation of cardiac muscle cell membrane potential

Organism: Gallus gallus
Source: Gene Ontology annotations
Aspect: molecular function
Evidence codes: IEA electronic annotation; ISS sequence or structural similarity

Enables the transfer of a solute or solutes from one side of a membrane to the other according to the reaction: Ca2+(in) + Na+(out) = Ca2+(out) + Na+(in), which contributes to regulating the membrane potential of a cardiac muscle cell.

Genes annotated directly (2):
- SLC8B1 (solute carrier family 8 member B1): enables, ISS
- A0A8V0X7R9: enables, IEA

Identifier: GO:0086038
Parent terms: is a calcium:sodium antiporter activity
